PMC9538974-JCB 202111137 TableS3.xlsx-AD16 EX527 Down Genes GO BP-Unnamed 86
Homo sapiens, Enrichr library Rummagene signatures

Study: PMC9538974
Set type: gene sets mined from supplementary tables of open-access papers
Resource: https://rummagene.com/

Labelled down (19):
CILP VEGFA ID1 KLF10 ACADS STBD1 ENPEP ESM1 DDX5 TGM2 SEMA3G PNP CDKN2A PIK3IP1 PITX2 CDKN2B S100A11 PLAU GPAT3
